Organism: Mus musculus
Source: Mouse Genome Informatics, Mammalian Phenotype annotations of single-gene genotypes

Genes whose perturbation gives this phenotype (4):
- Pgr (progesterone receptor): Pgr<tm1Bwo>/Pgr<tm1Bwo> PMID:7557380
- Tnfaip3 (tumor necrosis factor, alpha-induced protein 3): Tnfaip3<m1Apb>/Tnfaip3<m1Apb> PMID:35464428
- Metrnl (meteorin, glial cell differentiation regulator-like): Metrnl<tm1d(KOMP)Wtsi>/Metrnl<tm1d(KOMP)Wtsi> PMID:30464051
- Abca1 (ATP-binding cassette, sub-family A member 1): Abca1<tm1Wpfl>/Abca1<tm1Wpfl> PMID:10980140

Further genes annotated to more specific terms (1):
Epha1

Phenotype: uterus inflammation
local accumulation of fluid, plasma proteins, and leukocytes in the uterus
Identifier: MP:0009080
Synonyms: inflammation of the uterus; metritis; uterine inflammation
Parent terms: is a reproductive system inflammation; is a abnormal uterus physiology
Child terms with annotated genes: endometrium inflammation (1)
